Postmenopausal Osteoporosis
Homo sapiens, Rat Genome Database disease ontology annotations

Metabolic disorder associated with fractures of the femoral neck, vertebrae, and distal forearm. It occurs commonly in women within 15-20 years after menopause, and is caused by factors associated with menopause including estrogen deficiency.

Identifier: DOID:9004914
Synonyms: perimenopausal bone loss; perimenopausal bone losses; Postmenopausal Bone Loss; Postmenopausal Bone Losses; Post-Menopausal Osteoporoses; postmenopausal osteoporoses
Parent terms: is a osteoporosis
Evidence codes: EXP inferred from experiment; IAGP association of genotype and phenotype; IDA direct assay; IEA electronic annotation; IEP expression pattern; ISO sequence orthology

Genes annotated directly (27):
- ACP5 (acid phosphatase 5, tartrate resistant): ISO PMID:19736603
- AR (androgen receptor): IAGP PMID:12593895
- BMP15 (bone morphogenetic protein 15): susceptibility, IAGP PMID:22335445
- CAT (catalase): EXP from CTD PMID:17227729
- COL1A1 (collagen type I alpha 1 chain): IAGP from ClinVar PMID:12590186; IAGP from ClinVar PMID:15241796; IAGP from ClinVar PMID:15864348; 2 more
- COL1A2 (collagen type I alpha 2 chain): IAGP from ClinVar; IAGP from ClinVar PMID:21520333
- CYP19A1 (cytochrome P450 family 19 subfamily A member 1): IAGP PMID:17118999
- ESR1 (estrogen receptor 1): susceptibility, IAGP PMID:16972020 | treatment, IAGP PMID:16604479
- ESR2 (estrogen receptor 2): susceptibility, IAGP PMID:16777502; IAGP PMID:17945165; IAGP PMID:22335445
- FDPS (farnesyl diphosphate synthase): EXP from CTD PMID:31774873
- FGF23 (fibroblast growth factor 23): IEP PMID:24101107
- HIF1A (hypoxia inducible factor 1 subunit alpha): ISO PMID:18067744 | treatment, ISO PMID:24023068
- IGF1 (insulin like growth factor 1): IEP PMID:11063288
- IGF2 (insulin like growth factor 2): treatment, IDA PMID:16753016
- IL1B (interleukin 1 beta): EXP from CTD PMID:9032749
- IL6 (interleukin 6): EXP from CTD PMID:9032749
- IL7 (interleukin 7): treatment, ISO PMID:23662133
- LRP5 (LDL receptor related protein 5): IAGP from ClinVar
- NFATC1 (nuclear factor of activated T cells 1): treatment, ISO PMID:31399090
- NRIP1 (nuclear receptor interacting protein 1): susceptibility, IAGP PMID:22335445
- PLS3 (plastin 3): IAGP from ClinVar PMID:25741868
- PTGER4 (prostaglandin E receptor 4): treatment, ISO PMID:11917107
- PTH (parathyroid hormone): EXP from CTD PMID:20567999
- PTK2B (protein tyrosine kinase 2 beta): ISO PMID:17537919
- TGFB1 (transforming growth factor beta 1): EXP from CTD PMID:10750555
- TNF (tumor necrosis factor): EXP from CTD PMID:9032749
- VDR (vitamin D receptor): IEA from GAD PMID:15118671 | treatment, IAGP PMID:16604479
